autosomal dominant intellectual developmental disorder 64
Rattus norvegicus, Rat Genome Database disease ontology annotations

An autosomal dominant intellectual developmental disorder characterized by mildly to severely impaired intellectual development (ID) with speech delays that has material basis in heterozygous mutation in the ZNF292 gene on chromosome 6q14.

Identifier: DOID:0061037
Synonyms: autosomal dominant mental retardation 64; MRD64
Parent terms: is a autosomal dominant intellectual developmental disorder
Evidence codes: ISO sequence orthology

Genes annotated directly (1):
- Zfp292 (zinc finger protein 292): ISO from OMIM; ISO from ClinVar PMID:25741868
